Organism: Homo sapiens
Source: ChIP-Atlas target genes
Method: ChIP-seq peaks within 1 kb of the transcription start site, averaged over public experiments; at most 1,000 genes are listed

Genes ranked by mean peak score (1000):
HAAO, MIA2, PKP4, ZNF232, HNF1A, AGMAT, IQANK1, SACK1H, NEURL2, CTSA, RAB17, VIL1, SCAF11, ZNF567, PHF12, LBX2, SELENOP, TATDN3, NSL1, MAP3K11, ABCC6, KIF21A, SMG5, APOB, PCYT2,
AQP11, CSTF1, AURKA, PINK1, MVP, DENND2B, F10, SHISA5, PABPN1, ORC2, CDKN2AIP, RAB37, GSDMD, AHCY, ABCD3, VAMP5, SLCO2B1, KNL1, CCDC107, HADHB, HADHA, NRL, DCAF11, SRSF11, LRRC40,
ACY1, ENTPD8, GAMT, SKIC2, NELFE, RBKS, BABAM2, AP1AR, ACY3, TMT1B, NEK2, F7, UBR4, PLEKHG6, SLC7A7, ACOX2, ZNF219, AHSG, SUCLA2, QNG1, XYLB, PDXP, FYB2, DENND5B, RAP1GAP,
ATXN7, C1GALT1, NDUFA6, MGST2, DOK4, NID1, ZNF214, NLRP14, ATXN7L1, LARP1, CREB3L3, NR0B2, DEAF1, PDE11A, GDI2, NR1I3, MMP15, ISOC1, IGSF23, ANKS4B, PANK1, CDIP1, PPIL2, MMADHC, RAB32,
PLXNB2, CFB, SLC45A4, ASGR2, SLC2A14, CHST13, SLC19A3, PUS10, PEX13, CDC14B, ANXA9, FCHO2, EPS8L3, TCIRG1, TMEM177, CBS, AJUBA, RIN3, ALKBH7, IFNGR1, TRIM14, FASTKD1, DNAJC22, C3, HSPE1-MOB4,
HSPE1, HSPD1, IL32, IST1, MGAT1, ATP7B, ALG11, NEU4, RABGGTB, MCRIP1, STARD7, HMGCS1, GNG4, COPS4, UGDH, ZNF184, SDCBP2, KLC4, PSMA5, CPPED1, GIPC2, PERP, CA5A, IL11RA, PPIP5K2,
GIN1, CYB5R3, ETFA, ABLIM1, HNMT, MRPL2, SLC35D1, TM4SF5, NDUFS1, EEF1B2, PEPD, PALM2AKAP2, PDLIM2, IL7, GAB1, TRIM15, SEPTIN9, FNIP1, DHRS3, TMBIM1, PAAF1, COA4, SARDH, ZNF764, NQO2,
MRPL20, APOA1, SMLR1, SH3D19, STAT5B, PRKCSH, ODAD3, AGT, DONSON, MPND, IQGAP2, GPT, DNMT3A, CCDC90B, SLC28A1, MOV10L1, VEGFA, AKAP1, PTPA, CRAT, BLTP3B, MAF, CSRNP1, UBA6, NGEF,
LOC100129484, HSD17B11, TFR2, FGFR4, SEC23A, ABAT, MAN2C1, ERF, SNTG1, HGD, RBIS, EPHX2, PROZ, LCAT, H4C3, TTC31, TMEM254, NUDCD1, PRAP1, TRAF4, MSH5, MST1, POLD4, TK1, OCIAD2,
MFN2, CRK, CAMSAP3, SLC36A1, SPPL2A, NR1D1, MTRNR2L8, INHBE, SCARB1, AMACR, CBY3, LINS1, ASB7, UCKL1, PHACTR4, PKLR, MMACHC, CCDC163, CLDN19, ASPDH, SH3BGRL2, ANK3, SEC16B, CCDC142, KRT8,
C11orf24, TDP2, ACOT13, QPRT, ACO1, KRTAP5-7, GRTP1, BLOC1S5, VANGL1, PAK4, N4BP2L1, APOC3, MYADM, IDH1, MYL12B, NIPSNAP1, TAOK3, ZNF512B, SOD2, SERPINF1, EPS8L2, SOS1, POLR2H, VTA1, NMBR,
RCAN1, ZBTB4, POLR2A, ADD3, SLC22A3, F12, PGPEP1, GCHFR, HRCT1, ZFAND2B, TPRN, TRMT2A, RANBP1, GPR35, ADGRG7, NUP210, INTS9, HMBOX1, SMAGP, WDR90, C18orf21, GALK1, TNFRSF10B, MLF2, RBMS1,
TMEM17, PGLYRP2, NUDT16, SF3B2, ZHX3, MIA3, TIPE1, TACO1, BORCS7, TECPR1, UMPS, DIP2C-AS1, TRAPPC10, DOK7, TNS3, TMEM139, WFDC3, DNTTIP1, SLC31A1, AIFM2, APOC2, IQCN, BCL9L, CYB5A, FKBP15,
ZBED4, ZNF564, ASGR1, ZNF444, MAF1, CCDC71, FTCDNL1, GLTPD2, ASL, DRG2, ATXN1, PLA2G12B, TMEM71, PHF20L1, OPA3, PPP1R27, DAO, BLCAP, RMND5A, S100A16, MIEF1, CYP8B1, ASAH1, UGGT2, RPS3A,
TJAP1, ZFYVE27, TECR, DNAJB1, CALML4, TREH, GFM1, AKAP19, BRIP1, UBA5, CAMK1, RBP5, DLC1, RWDD3, PDZK1, LEAP2, TBCCD1, TMEM150A, NFATC3, POMGNT1, METTL8, DCAF17, MTMR4, OTULIN, GDF15,
RASSF5, SLC30A1, ITPK1, SLC39A5, RDH5, AMT, C4BPB, ACOT2, GFER, PLXNB1, MRPL40, HIRA, PELO, ITGA1, E2F5, TUBG1, RETREG3, F2, CSNK1A1, NSUN5, POLRMT, SLC35D2, SECTM1, PRXL2A, ZNF827,
TMCO1, MTARC1, BIRC2, ADAP1, CACNB2, C1orf210, CAMKK2, C1orf115, SLC26A1, ZNF747, ACACB, SLC22A7, CHD1, AMN, CRPPA, MTRNR2L2, ATXN2, SRSF4, POFUT3, STK24, CRYBG1, ALDH3A2, MAP2K3, VARS2, EIF4EBP3,
SENP1, PFKM, SUN2, CTDSP1, MARK2, MOGAT3, PYROXD1, MTFR2, CMPK1, SPATA2, FBLN1, GSTM4, SSTR1, SHF, PIPOX, PROS1, ATP11A, TIMMDC1, VPS28, KIFC3, TP53I3, TPT1, SERPINA1, CREBRF, C4B_2,
C4B, AK3, CLASP1, GPHA2, SDHAF1, TTC38, WDR36, TF, GPR108, CCDC68, EHHADH, RFPL2, CCR6, LAPTM4A, SH3BP2, NFE2L2, HPR, TANK, CYP4F3, WNK4, VTN, DDC, CLYBL, C1orf174, ARHGEF16,
CD2BP2, SMYD5, PDGFB, PALM3, TOGARAM1, KLHL28, ADGRA1, SCP2, SLC2A8, SDC1, AJM1, TTI1, RPRD1B, FBXO33, RFX7, TCAF1, KMT5A, ANKRD26, CPHXL, SURF4, NIPAL1, CNGA1, RNF149, PKIG, SOAT2,
C3orf86P, ANKRD40CL, RPS15, GALM, THNSL1, BMF, GSTK1, NUFIP1, GPALPP1, SMIM12, PHF14, DLX2, DCLRE1C, NUP107, FAM47E-STBD1, FAM47E, CLIC1, ATP1B1, SHPK, CTNS, FUT5, DGKD, FAAP20, ACSL5, MACF1,
NCOA2, DECR2, NDRG2, RCL1, SERPINC1, RASA4B, BAAT, TXLNA, CCDC93, PRR5, MTIF2, EPHX1, PRR13, PRODH2, TMEM140, MBNL2, C8A, IGF2BP2, RAD50, C2, B4GALT4, HOXA3, KIF16B, CD86, MYO1E,
CCDC42, LIME1, ZNF548, BPHL, ZNG1E, MASP2, CYP7A1, LOC110384692, C4A, BDH1, ZSWIM8, AP4S1, NADK2, CYP27A1, FDX1, POM121, CMTM8, SLC67A1, MBNL1, CES1, PGAP3, ERBB2, CEP43, ZNF687, MAGI1,
CCL16, ZNF223, MRPS30, AASS, RNPEP, JMJD1C, PUS3, ARMC5, FAM161B, COQ6, PCGF5, TACC2, ERLN, CLDN23, HRG, G6PC1, CX3CL1, SHPRH, TCOF1, RSPH14, FAHD2A, SLC5A9, GANAB, ZBTB7C, PEX11G,
RBP4, APOM, ZNF565, ZNF146, SAXO1, RRAGA, ID1, PTK2B, SMIM11B, SMIM11, IFFO1, MDM2, LAMTOR5, SLC35A3, FAABTP, ADH4, APOA2, PRDM10, RNF19A, IRF5, NCOA4, RNF31, PSME2, LSM2, CIDEC,
AKTIP, TUBG2, BPIFB2, GALE, ZNG1C, RBM42, SYNCRIP, ACAT2, BRCA1, TIA1, USP42, UTP14C, MRPS24, TMEM218, C11orf52, PLIN1, HPD, ARL5A, NINJ1, SHFL, STARD5, ATP10D, KCNAB2, CCDC146, GDPGP1,
CIB1, HYAL2, AQP3, SEMA4B, PNPO, YEATS4, GPR137, FBXW5, C8G, TYMSOS, TYMS, KPNA7, PIKFYVE, NTMT1, RBM33, SPATS2L, GLT8D1, MED31, C17orf100, SEC14L5, TMEM86B, CES2, PTPN18, SLC10A5, AGFG2,
STX16, ALDH5A1, RASA4, GUCA2B, ORM1, TMEM14A, LTV1, CCDC43, LSM14A, ECI1, RNF220, ST3GAL6, AGMO, SLC27A5, GOLPH3, CRLS1, AGPAT1, IL1RN, SEMA4G, ABCD4, ZNF468, SNX7, PEF1, DDX19B, REP15,
LZTS3, LPIN3, TSLIG1, RBBP4, FADS6, UBE2V2, LURAP1L, BTBD19, ESRRA, AIG1, GPD1, AXL, FHIT, DIXDC1, SLC39A6, CEP152, A1BG, RHBDD1, CYP17A1, TOP1MT, ABCB4, IL13RA1, NFATC2, MAOB, POLDIP3,
MAP3K7CL, NRBF2, TMEM256, MOK, CYCS, POT1, ANPEP, SCO2, INSR, DNAJC15, PKP2, PTGR2, PARP4, ZNF600, HBP1, CYB5B, UFL1, PCK1, TWF2, SYN3, FGD4, ABCC2, TTI2, SOCS5, USP37,
CNOT9, EFNA2, NAP1L4, LOC112577592, GRB7, HP, TEX9, SLC40A1, LRIG2, FLVCR2, SNRPA, SLC25A1, IRS1, ZNG1F, SUOX, HPS5, GTF2H1, RNF5, SLC7A9, HPN, ATAT1, GMPPA, CYP4F11, CD99, ARNT,
HEATR5A, CDC34, FBXL12, HSPA2, SCAF4, SLC2A4RG, DECR1, SHC1, NR2F6, LIN54, CKS1B, COQ5, RALGPS2, SCARA5, TMEM181, CLRN3, SWI5, GOLGA2, PTS, CPN2, TMEM82, GREB1, SORT1, LRP1, ASB9,
HINT2, TBP, PSMB1, SRSF5, PYGL, ARSB, SLC34A3, HUS1, UCK1, RTL10, GNB1L, MME, HERC5, IMP3, ZSCAN32, ZNF174, RPL34, SHH, SERPINB9, LDHA, CLDN14, EPS15, TUBB4B, DNPEP, GYS2,
NAGA, ATP6V0E2, GFOD1, TSPYL5, ZC3H12D, MGMT, BRPF3, SASH1, DYRK1B, OSBP2, STN1, GNAL, COMT, P2RX7, AGTRAP, ASXL1, TMTC3, CEP290, ADGRA3, IGSF9, PJA2, ABCF2, GDF10, FAM185A, PRR3,
GNL1, CFAP20, CRYGC, AMPD2, MIIP, MON1A, GAB2, TMEM202, GNAT2, TTC12, RREB1, BSDC1, CRNKL1, CFAP61, PRLR, KLHL27, ACOT7, CFAP299, ZNF862, SFXN1, FABP1, SUSD2, HAL, PTBP1, CYP4A11,
HMGCL, PHF7, BAP1, KHDRBS1, PWP1, BCAR3, AKR1C4, CNOT2, EFNA1, ENPP7, LDLRAD4, PLEC, POLR1H, MYG1, LGALS4, LAD1, ELK4, USP10, PPP1R3D, FAM217B, ACTMAP, STX18, FAT4, SERPIND1, ZNF101,
PARP16, ACSM2A, RFC5, DNAJA2, TFDP2, CLUH, SGK3, LIMS2, DVL3, CCNH, SLC25A16, ECSIT, CYP21A2, NR1H3, SLC51B, KYNU, ZNF230, GPCPD1, VOPP1, UPB1, ISCA1, ANTXR2, SLC25A34, ACOT1, ARLN,
MTHFD2L, OGDHL, NRSN2, MTUS1, TMEM87A, GANC, U2SURP, CDK14, CEP170B, USP40, NAT1, TRAPPC12, RGPD2, RGPD1, DENND1B, PPP1R21, ACSM2B, GSDME, MLLT10, PRRG4, FES, MSL2, TEF, TMPRSS6, TMEM106B,
SHBG, RAP1GAP2, AOX1, IL18R1, MPV17L2, DUSP15, TMEM14C, STK11IP, WDFY3, NOTCH2NLC, RSPRY1, MORN2, DHX57, ZSWIM3, ACOT8, HDAC7, ACTR3C, CIAO2B, PTPRG, SERPINA10, SLC25A13, IFNL4, POLR3A, HNF1B, FRAT2,
KATNB1, NR2F2, ALDH3B1, SLC19A2, ARID1A, ORM2, NAT2, ISG20, ZNF28, ACBD4, ULK4, TCIM, STXBP6, NAB1, NGRN, SLC25A42, MAPK6, IFT38, ZBED11, WDFY2, KAT6A, NPTN, GCKR, RNF208, GOLGA4

Factor: HNF4A (hepatocyte nuclear factor 4 alpha)
